methyltransferase cap1 activity
Gallus gallus, Gene Ontology annotations

Catalysis of the reaction: a 5'-end (N(7)-methyl 5'-triphosphoguanosine)-ribonucleoside in mRNA or snRNA + S-adenosyl-L-methionine = a 5'-end (N(7)-methyl 5'-triphosphoguanosine)-(2'-O-methyl-ribonucleoside) in mRNA or snRNA + S-adenosyl-L-homocysteine + H+. This activity catalyzes the methylation of the ribose on the first transcribed nucleotide of mRNAs and snRNAs.

Identifier: GO:0004483
Parent terms: is a O-methyltransferase activity; is a RNA methyltransferase activity
Aspect: molecular function
Evidence codes: IBA biological aspect of ancestor; IEA electronic annotation

Genes annotated directly (1):
- CMTR1 (cap methyltransferase 1): enables, IEA; IBA
